endoplasmic reticulum membrane
Homo sapiens, Harmonizome dataset GO Cellular Component Annotations 2023

The lipid bilayer surrounding the endoplasmic reticulum. (Gene Ontology, GO_0005789)

Link: http://amigo.geneontology.org/amigo/term/GO:0005789
Set type: cellular component
Association: gene-cellular component associations from curated gene annotations
Measurement: association by literature curation

Genes (802):
AADAC, ABCA1, ABCB6, ABCB9, ABCD1, ABCD4, ABHD12, ABHD12B, ABHD4, ACER1, ACER3, ACSL1, ACSL3, ACSL4, ACSL5, ACSL6, ADGRG6, ADPGK, AGMO, AGPAT1, AGPAT2, AGPAT3, AGPAT4, AGPAT5, AHCYL1,
ALDH3A2, ALG1, ALG11, ALG12, ALG13, ALG14, ALG3, ALG5, ALG6, ALG8, ALG9, AMFR, ANKLE2, ANKS4B, ANXA7, APOB, APOL2, APOO, ARCN1, AREG, ARL6IP1, ARV1, ASPH, ATF6, ATF6B,
ATG101, ATG13, ATG14, ATG9A, ATG9B, ATL1, ATL2, ATL3, ATP13A1, ATP13A4, ATP2A1, ATP2A2, ATP2A3, ATP6AP2, ATXN3, AUP1, AWAT1, AWAT2, B3GALNT2, B3GAT1, B3GLCT, BAX, BCAP29, BCAP31, BCL2,
BFAR, BNIP1, BOK, BSCL2, CALR, CALR3, CALU, CAMLG, CANX, CASQ1, CASQ2, CAV1, CCDC47, CD4, CD59, CD74, CDC42, CDIPT, CDK1, CDKAL1, CDS1, CDS2, CEPT1, CERS2, CERS3,
CERS4, CERS5, CERS6, CERT1, CFTR, CHERP, CHPT1, CIDEB, CISD2, CLCN4, CLGN, CLN3, CLPTM1L, CNIH1, CNIH3, CNIH4, COPA, COPB1, COPB2, COPE, COPG1, COPG2, COPZ1, COPZ2, CREB3L3,
CTAGE1, CTAGE15, CTAGE4, CTAGE6, CTAGE8, CTAGE9, CTDNEP1, CYB5A, CYB5R1, CYB5R2, CYB5R3, CYB5R4, CYB5R5, CYBA, CYBB, CYP17A1, CYP19A1, CYP1A1, CYP1A2, CYP1B1, CYP21A2, CYP26A1, CYP26B1, CYP26C1, CYP2A13,
CYP2A6, CYP2B6, CYP2C18, CYP2C19, CYP2C8, CYP2C9, CYP2D7, CYP2E1, CYP2F1, CYP2J2, CYP2R1, CYP2S1, CYP2U1, CYP2W1, CYP39A1, CYP3A4, CYP3A43, CYP3A5, CYP3A7, CYP46A1, CYP4A11, CYP4B1, CYP4F11, CYP4F12, CYP4F2,
CYP4F22, CYP4F3, CYP4F8, CYP4V2, CYP4Z1, CYP51A1, CYP7A1, CYP7B1, CYP8B1, DAD1, DCSTAMP, DDOST, DDR2, DDRGK1, DEGS1, DEGS2, DERL1, DERL2, DERL3, DGAT1, DGAT2, DGAT2L6, DHCR24, DHCR7, DHDDS,
DHRS3, DHRS4, DHRS7, DHRS7C, DHRS9, DMPK, DNAJA1, DNAJB12, DNAJB14, DNAJB9, DNAJC16, DNAJC18, DNAJC25, DNM1L, DOLK, DOLPP1, DPAGT1, DPM1, DPM2, DPM3, DTNBP1, EDEM1, EIF2AK3, ELOVL1, ELOVL2,
ELOVL3, ELOVL4, ELOVL5, ELOVL6, ELOVL7, EMC1, EMC10, EMC2, EMC3, EMC4, EMC6, EMC7, EPHX1, ERLIN1, ERLIN2, ERN1, ERO1A, ERO1B, ERP44, ESYT1, ESYT2, ESYT3, EXT1, EXT2, EXTL1,
EXTL2, EXTL3, FA2H, FAAH, FADS1, FDFT1, FICD, FITM1, FITM2, FKBP1B, FLVCR2, FMN1, FMN2, FMO1, FMO2, FMO3, FOLR1, FREY1, FTCD, FZD6, FZD9, G6PC1, G6PC2, G6PC3, GALNT1,
GALNT2, GBA2, GDF1, GDPD1, GDPD3, GET3, GGCX, GJA1, GJB1, GJC1, GLB1, GNAI3, GNAO1, GORASP2, GOSR2, GPAA1, GPAT3, GPAT4, GPSM1, GRAMD1A, GRAMD1B, GRAMD1C, GRAMD2A, GRIA1, GRIN1,
GRIN2A, GRIN2B, GRIN2C, GRIN2D, GRIN3A, GRM6, GUCY2D, HACD1, HACD2, HACL2, HAS2, HERPUD1, HFE, HHAT, HLA-A, HLA-B, HLA-C, HLA-DPA1, HLA-DQA1, HLA-DQA2, HLA-DQB2, HLA-DRA, HLA-DRB1, HLA-DRB3, HLA-DRB4,
HLA-DRB5, HLA-E, HLA-F, HLA-G, HM13, HMGCR, HMOX1, HMOX2, HPD, HPN, HRAS, HSD11B1, HSD11B2, HSD17B12, HSD17B2, HSD17B3, HSD17B7, HSD3B1, HSD3B2, HSD3B7, HSP90B1, HSPA5, HTRA2, ICMT, IER3IP1,
IKBIP, INSIG1, INSIG2, IRAG1, IRAG2, IRGM, ITPR1, ITPR2, ITPR3, IZUMO1, JAGN1, JPH1, JPH2, JPH3, JPH4, KDELR1, KDELR2, KDELR3, KDSR, KLHL41, KRAS, KTN1, LBR, LCLAT1, LDAF1,
LMAN1, LMAN1L, LMAN2, LMAN2L, LMBR1L, LMBRD1, LMF1, LMF2, LNPK, LOC100507537, LOC101929726, LOC122513141, LPCAT1, LPCAT2, LPCAT3, LPGAT1, LPIN1, LPIN2, LPIN3, LRAT, LRIT1, LRRC8E, LSS, LTC4S, MACO1,
MAGT1, MARCHF1, MARCHF5, MARCHF6, MBLAC2, MBOAT1, MBOAT2, MBOAT4, MBOAT7, MCFD2, MCTP1, MGLL, MGST1, MGST2, MGST3, MIA2, MIA3, MLANA, MLEC, MMGT1, MMP27, MOGAT1, MOGAT2, MOGAT3, MOGS,
MOXD1, MPDU1, MR1, MRLN, MSMO1, MTDH, MUC1, MYORG, MYRF, MYRFL, NAT8, NAT8B, NCEH1, NCLN, NDRG4, NECAB3, NOMO1, NOMO2, NOMO3, NOS1AP, NOTCH1, NOTCH2, NOTCH3, NOTCH4, NOX4,
NOX5, NRAS, NSDHL, NUS1P3, OCA2, ORMDL1, OS9, OSBP, OSBPL6, OST4, OSTC, OTULINL, PAFAH2, PCYT1A, PCYT1B, PCYT2, PDCD6, PDGFRA, PDIA5, PDIA6, PDZD8, PEDS1, PEX16, PGAP1, PGAP2,
PGAP3, PGF, PI4K2B, PIGA, PIGB, PIGC, PIGG, PIGH, PIGK, PIGL, PIGM, PIGN, PIGO, PIGP, PIGQ, PIGS, PIGT, PIGV, PIGW, PIGY, PIGZ, PITPNB, PKD2, PLA2G2A, PLA2G4A,
PLA2G4C, PLAUR, PLCD4, PLD1, PLD2, PLD3, PLD4, PLN, PLOD1, PLOD2, PLOD3, PLP2, PLPP6, PMEL, PML, PNPLA2, PNPLA3, PNPLA6, PNPLA8, POFUT2, POMGNT2, POMK, POMT1, POMT2, PON1,
PON3, POR, PORCN, PPM1L, PPP1R15A, PREB, PROS1, PSMD2, PTDSS1, PTDSS2, PTGDS, PTGES, PTGIS, PTGS1, PTGS2, PTPN1, PYURF, RAB10, RAB18, RAB1B, RAB3GAP1, RAB3GAP2, RAB6A, RAC1, RAC2,
RAC3, RAPSN, RB1CC1, RCE1, RDH10, RDH11, RDH14, RDH16, RDH5, REEP1, REEP2, REEP3, REEP4, RETREG1, RETSAT, RHBDD1, RHBDF1, RHBDF2, RHOA, RHOC, RHOG, RNF103, RNF121, RNF133, RNF139,
RNF175, RNF183, RNF185, RNF186, RNF26, RNF5, RPE65, RPN2, RPS27A, RSAD2, RTN1, RTN2, RTN3, RTN4, RYR1, RYR2, RYR3, SACM1L, SAMD8, SAR1B, SARAF, SBF1, SC5D, SCARB2, SCD,
SCD5, SDR16C5, SEC11A, SEC11C, SEC13, SEC16A, SEC22B, SEC23A, SEC24A, SEC24B, SEC24C, SEC24D, SEC31A, SEC61A1, SEC61B, SEL1L, SEL1L2, SELENOI, SELENOK, SELENON, SELENOS, SELENOT, SERINC1, SERP1, SFTA3,
SFTPA1, SFTPA2, SFTPB, SFTPC, SFTPD, SGPL1, SGPP1, SGPP2, SH2D2A, SIK2, SLC16A11, SLC17A3, SLC27A2, SLC27A4, SLC27A5, SLC30A7, SLC35B1, SLC35D1, SLC35G1, SLC36A2, SLC37A1, SLC37A2, SLC37A3, SLC37A4, SLC39A13,
SLC39A7, SLC51A, SLC52A1, SLC8A3, SLC9A6, SLN, SMPD4, SOAT1, SOAT2, SPCS1, SPCS2, SPCS3, SPINK5, SPPL2A, SPPL2B, SPPL2C, SPPL3, SPTLC1, SPTLC2, SPTLC3, SPTSSA, SPTSSB, SQLE, SRD5A1, SRD5A2,
SRD5A3, SREBF1, SREBF2, SRI, SRPRA, SRPRB, SRXN1, SSR1, STARD3, STARD3NL, STIM1, STIMATE, STING1, STS, STT3A, STT3B, STX17, STX18, STX5, SURF4, SVIP, SYVN1, TAP1, TAP2, TAPBP,
TBC1D20, TBL2, TBXAS1, TECR, TEX264, TGFA, THADA, TLR3, TLR7, TLR8, TLR9, TM4SF20, TM6SF2, TM7SF2, TMBIM6, TMCO1, TMED10, TMED2, TMED3, TMED7, TMED9, TMEM129, TMEM147, TMEM14A, TMEM170A,
TMEM174, TMEM178A, TMEM238L, TMEM258, TMEM33, TMEM38A, TMEM38B, TMEM39A, TMEM39B, TMEM41B, TMEM67, TMEM86B, TMPRSS4, TMTC2, TMX1, TMX2, TMX3, TOR1A, TP53INP2, TRAM1, TRDN, TREX1, TRIM13, TTYH1, TUSC3,
TYRO3, UBA1, UBA5, UBA52, UBB, UBE2J1, UBE2J2, UBIAD1, UBQLN4, UBXN8, UFL1, UGT1A10, UGT1A4, UGT1A6, UGT1A9, UGT2B15, UGT2B17, UGT2B7, ULK1, UNC93B1, USE1, USP17L2, USP19, VAMP7, VAPA,
VAPB, VCP, VKORC1, VKORC1L1, VMA21, VMP1, VPS13A, VPS13C, VRK2, VTI1A, VTI1B, WASL, WDR81, WDR83OS, WFS1, XK, XXYLT1, YIF1A, YIF1B, ZC3H12A, ZDHHC1, ZDHHC2, ZDHHC20, ZFYVE1, ZFYVE27,
ZNF177, ZNRF4
